# Sickle cell S-C disease

Organism: Homo sapiens
Source: Orphanet rare diseases and associated genes

A rare, genetic hemoglobinopathy characterized by anemia, reticulocytosis and erythrocyte abnormalities including target cells, irreversibly sickled cells and crystal-containing cells. Clinical course is similar to sickle cell disease, but less severe and with less complications. Signs and symptoms may include acute episodes of pain, splenic infarction and splenic sequestration crisis, acute chest syndrome, focal segmental glomerulosclerosis, ischemic brain injury, peripheral retinopathy, and osteonecrosis.

Associated genes (1):
- HBB (hemoglobin subunit beta): disease-causing germline mutation(s), PMID:20301551

Identifier: ORPHA:251365
Parent terms: is a Sickle cell disease
